Organism: Homo sapiens
Source: CellMarker 2.0
Tissue: Large intestine
Condition: normal

Marker genes (18):
- SPINK4 (serine peptidase inhibitor Kazal type 4): single-cell sequencing (PMID 29802404)
- WFDC2 (WAP four-disulfide core domain 2): single-cell sequencing (PMID 29802404)
- ELAPOR1 (endosome-lysosome associated apoptosis and autophagy regulator 1): reported as KIAA1324; single-cell sequencing (PMID 29802404)
- ATP6V1H (ATPase H+ transporting V1 subunit H): single-cell sequencing (PMID 29802404)
- GALNT5 (polypeptide N-acetylgalactosaminyltransferase 5): single-cell sequencing (PMID 29802404)
- CHST5 (carbohydrate sulfotransferase 5): single-cell sequencing (PMID 29802404)
- GPRIN2 (G protein regulated inducer of neurite outgrowth 2): single-cell sequencing (PMID 29802404)
- TSPAN15 (tetraspanin 15): single-cell sequencing (PMID 29802404)
- HDIP1 (HDAC and MIER1 interacting protein 1): single-cell sequencing (PMID 29802404)
- FOXA3 (forkhead box A3): single-cell sequencing (PMID 29802404)
- CHKB (choline kinase beta): single-cell sequencing (PMID 29802404)
- ZG16B (zymogen granule protein 16B): single-cell sequencing (PMID 29802404)
- PURA (purine rich element binding protein A): single-cell sequencing (PMID 29802404)
- NFX1 (nuclear transcription factor, X-box binding 1): single-cell sequencing (PMID 29802404)
- ARL14 (ARF like GTPase 14): single-cell sequencing (PMID 29802404)
- ICA1 (islet cell autoantigen 1): single-cell sequencing (PMID 29802404)
- REG4 (regenerating family member 4): single-cell sequencing (PMID 29802404)
- SLC39A7 (solute carrier family 39 member 7): single-cell sequencing (PMID 29802404)

Cell type: Goblet progenitor cell, Large intestine
Papers: Tracing the temporal-spatial transcriptome landscapes of the human fetal digestive tract using single-cell RNA-sequencing. Nature cell biology 2018 (PMID 29802404)
